# congenital bile acid synthesis defect 2

Organism: Xenopus tropicalis
Source: Alliance of Genome Resources disease annotations
Evidence codes: IEA electronic annotation

A congenital bile acid synthesis defect characterized by rapid progession of severe cholestatic liver disease, decreased levels of chenodeoxycholic acid and cholic acid in the serum and urine, and malabsorption of fat and fat-soluble vitamins that has material basis in homozygous or compound heterozygous mutation in the AKR1D1 gene on chromosome 7q33.

Associated genes (1):
- akr1d1 (aldo-keto reductase family 1, member D1): implicated via orthology, IEA based on AKR1D1 (Hsa)

Identifier: DOID:0111069
Synonyms: AKR1D1-RELATED CONDITION; AKR1D1-RELATED DISORDERS; Bile acid synthesis defect, congenital, 2; CBAS2; cholestasis with delta(4)-3-oxosteroid 5-beta-reductase deficiency; congenital bile acid synthesis defect type 2 (CBAS2)
Parent terms: is a congenital bile acid synthesis defect
